Curated Gene Ontology annotations of one organism
Evidence codes: IDA direct assay; IPI physical interaction; ISS sequence or structural similarity

host cell cytoplasm (cellular component, GO:0030430)
- E1 (Replication protein E1): located in, IDA PMID:19008854
- E4 (Protein E4): located in, ISS

host cell mitochondrial membrane (cellular component, GO:0044191)
- E2 (Regulatory protein E2): part of, IDA PMID:24086592

host cell nucleus (cellular component, GO:0042025)
- E1: located in, IDA PMID:19008854
- P0DKA6 (Protein E8^E2C): located in, ISS
- E4: located in, ISS

host cytoskeleton (cellular component, GO:0044163)
- E2: part of, IDA PMID:15020762

negative regulation of DNA-templated transcription (biological process, GO:0045892)
- E6 (Protein E6): involved in, IDA PMID:21849431

viral genome replication (biological process, GO:0019079)
- E1: involved in, IDA PMID:19008854

DNA helicase activity (molecular function, GO:0003678)
- E1: enables, IDA PMID:19008854

protein binding (molecular function, GO:0005515)
- E1: enables, IPI with UniProtKB:Q12824-1 PMID:10365963; enables, IPI with UniProtKB:P09914 PMID:19008854
- E2: enables, IPI with UniProtKB:Q09472 PMID:10702269; enables, IPI with UniProtKB:Q09472 PMID:12368347; enables, IPI with UniProtKB:P17676 PMID:12692227
- E7 (Protein E7): enables, IPI with UniProtKB:P01106 PMID:17070091; enables, IPI with UniProtKB:P06400 PMID:20088881; enables, IPI with UniProtKB:P06400 PMID:2153075
- E6: enables, IPI with UniProtKB:Q12959 PMID:12444549; enables, IPI with UniProtKB:Q96QZ7 PMID:12444549; enables, IPI with UniProtKB:O14907 PMID:15492812

zinc ion binding (molecular function, GO:0008270)
- E7: enables, IDA PMID:2536841
- E6: enables, IDA PMID:2536841

Organism: human papillomavirus 18
